chemorepulsion involved in embryonic olfactory bulb interneuron precursor migration
Homo sapiens, Gene Ontology annotations

The creation and reception of signals that guide olfactory bulb interneuron precursors down concentration gradients towards the olfactory bulb.

Identifier: GO:0021834
Synonyms: negative chemotaxis involved in embryonic olfactory bulb interneuron precursor migration
Parent terms: is a negative chemotaxis; part of embryonic olfactory bulb interneuron precursor migration
Aspect: biological process
Evidence codes: IDA direct assay

Shown not to apply (3):
- SLIT1 (slit guidance ligand 1): involved in, IDA PMID:11748139
- SLIT2 (slit guidance ligand 2): involved in, IDA PMID:11748139
- SLIT3 (slit guidance ligand 3): involved in, IDA PMID:11748139
